GO term: early endosome
Species: Sus scrofa
Database: Gene Ontology annotations
Description: A membrane-bounded organelle that receives incoming material from primary endocytic vesicles that have been generated by clathrin-dependent and clathrin-independent endocytosis; vesicles fuse with the early endosome to deliver cargo for sorting into recycling or degradation pathways.
Identifier: GO:0005769
Parent terms: is a endosome
Child terms with annotated genes: early endosome membrane (131); postsynaptic early endosome (3)
Aspect: cellular component
Evidence codes: EXP inferred from experiment; IBA biological aspect of ancestor; IDA direct assay; IEA electronic annotation; ISS sequence or structural similarity

Genes annotated directly (17):
- ANXA1 (annexin A1): located in, EXP PMID:11058080; EXP PMID:8885232; IEA
- APP (amyloid beta precursor protein): is active in, IBA | located in, IEA; ISS | part of, ISS
- BLOC1S1 (biogenesis of lysosomal organelles complex 1 subunit 1): part of, IEA
- DTX3L (deltex E3 ubiquitin ligase 3L): colocalizes with, IEA
- KCNQ1 (potassium voltage-gated channel subfamily Q member 1): colocalizes with, ISS | located in, ISS; IEA
- LDLR (low density lipoprotein receptor): located in, IEA; ISS | is active in, IBA
- LOC102165807 (E3 ubiquitin-protein ligase Itchy homolog): colocalizes with, IEA
- LRP6 (LDL receptor related protein 6): colocalizes with, IEA | located in, IEA
- MAPKAP1 (MAPK associated protein 1): is active in, IEA
- MLC1 (modulator of VRAC current 1): located in, ISS
- MYO5A (myosin VA): colocalizes with, IEA
- RAB5A (RAB5A, member RAS oncogene family): is active in, IBA | located in, ISS; IEA
- SIGLEC1 (sialic acid binding Ig like lectin 1): is active in, IBA | located in, IDA (part of alveolar macrophage) PMID:21359217
- SNX30 (sorting nexin family member 30): is active in, IBA; IEA
- SNX4 (sorting nexin 4): is active in, IEA
- SNX7 (sorting nexin 7): is active in, IBA; IEA
- TLR3 (toll like receptor 3): is active in, IEA | located in, IEA

Genes annotated directly: located in, IEA (126):
ACKR1 ACKR2 AGER ANGPTL3 ANKFY1 ANKRD13B AP4M1 APBB2 APOA5 APPL1 ARAP1 ARRDC3 ASTN2 ATP11A ATP11B ATP9A BACE1 CHMP1A CLCN3 CLN3 COMMD1 CORO1A CYTIP DBNL DERL2
DNER DYSF ECPAS EPHA4 ERBB2 F2R F2RL1 FERRY3 FGD2 FKBP15 FLOT1 GATD1 GPER1 GPR107 HAVCR2 HFE HSPD1 HTT IGF2R KDR KIAA0319 KIF16B KIFC1 LAMP3 LIPG
LMTK2 LOC100622718 MAP2K1 MAP2K2 MIB2 MMGT1 MVB12B MYO1B MYO1D NF2 NISCH NME1 NOC4L NOX1 NRP1 NTRK1 NTRK2 NUMB OCRL PACSIN2 PCSK9 PHB1 PLD4 PLPP2 PTPN23
RAB22A RAB31 RAB32 RAB38 RABEP1 RABEP2 RABGAP1L RABGEF1 RASEF RBSN RIN3 RNF11 SGK3 SH3GL2 SH3GL3 SLC35D3 SLC5A1 SLC9A3 SLC9A6 SLC9A9 SNX1 SNX27 SNX32 SNX5 SNX6
STX6 TBC1D2B TBCK TFRC TICAM2 TMEM127 TMEM230 TRAK1 TRIM27 USP8 UVRAG VCAM1 VIPAS39 VPS11 VPS16 VPS18 VPS26B VPS28 VPS33B VPS35 VPS4A WASF2 WIPF3 ZFYVE16 ZFYVE26
ZFYVE9

Genes annotated directly: is active in, IBA (24):
LOC110256000 NSG1 RAB14 NEURL3 RAB20 ATP6V0D2 LOC100522401 RAB11FIP5 VPS8 NEURL1B INHCA EHD4 NSG2 RAB5B MELTF EHD2 PLEKHF2 SNX31 LOC100520329 TBC1D16 EHD1 LTF EHD3 RCSD1

Genes annotated directly: located in, IEA; ISS (4):
HYAL3, TLR4, ADRB1, CFTR

Genes annotated directly: is active in, IBA | located in, IEA (24):
ANKRD27, ATP6V0D1, CD22, CLN6, EEA1, F1RZ35, INPP5F, LDLRAP1, MGRN1, PARM1, PHETA1, PHETA2, PPP1R21, PTPN1, RPS6KC1, SNX13, SNX16, SNX17, TF, TMEM108, USP10, WASHC1, WDFY1, WDFY2

Genes annotated directly: located in, ISS; IEA (4):
- ADRB2 (adrenoceptor beta 2)
- CXCR4 (C-X-C motif chemokine receptor 4)
- RAB1A (RAB1A, member RAS oncogene family)
- SERPINB1 (serpin family B member 1)

Further genes annotated to more specific terms (94):
SORCS2, MARCHF3, KCNH1, EPHB1, ABCB6, PLD3, GGA2, CD274, ENTREP1, TPCN1, SPHK1, ABCA7, APPL2, TMEM184A, BOK, NEU3, SNX21, TMEM63A, SLC31A1, PIKFYVE, TLR9, GRIPAP1, PLA2G4E, LOC100518860, SNX20,
DNAJC13, TMEM9B, GGA1, MARCHF1, CDC50A, STAM2, VAMP8, RAB44, GGA3, TMEM63B, MR1, LAMP5, LOC100152536, OR51E2, SNX19, SNX8, TMEM163, ARF6, UBXN6, TECPR1, STX7, PDLIM4, RAB4B, STX12, ATP13A3,
CLVS1, SORL1, SH3GL1, LOC102167784, DAGLA, PSEN1, ZFYVE28, LOC110255845, WIPI1, LOC106505329, GPR65, INPP4A, NAPEPLD, TMEM207, SYNDIG1, SLC39A14, LDLRAD4, PMEPA1, ATP11C, GPNMB, VPS41, RAB5C, STAM, HGS, CLIP3,
SNX2, RAB21, PML, MARCHF8, SLC15A4, RAB4A, MON2, DOP1B, INPP5B, EPHA8, VTI1B, WDR91, PI4K2A, ARL8B, PI4K2B, MTMR2, CLVS2, RUFY1, SLC1A1
